OSBPL8
Homo sapiens, Enrichr library BioPlex 2017

Set type: proteins that physically interact with the named protein or belong to its complex
Resource: http://bioplex.hms.harvard.edu/

Genes (16):
- ADGRG5 (adhesion G protein-coupled receptor G5)
- ASIC4 (acid sensing ion channel subunit family member 4)
- CD44 (CD44 molecule (IN blood group))
- EDA (ectodysplasin A)
- FAM8A1 (family with sequence similarity 8 member A1)
- GLT8D2 (glycosyltransferase 8 domain containing 2)
- GPR183 (G protein-coupled receptor 183)
- NMUR2 (neuromedin U receptor 2)
- OSBPL5 (oxysterol binding protein like 5)
- P2RY1 (purinergic receptor P2Y1)
- PTGER3 (prostaglandin E receptor 3)
- PTGIR (prostaglandin I2 receptor)
- SDC2 (syndecan 2)
- SPPL2B (signal peptide peptidase like 2B)
- TPRA1 (transmembrane protein adipocyte associated 1)
- ZNRF4 (zinc and ring finger 4)
